protein kinase B binding (GO:0043422)
Rattus norvegicus, miEAA, GO Annotations indirect mature

microRNAs (11):
- rno-miR-132-3p
- rno-miR-138-5p
- rno-miR-140-5p
- rno-miR-146a-5p
- rno-miR-200a-3p
- rno-miR-212-3p
- rno-miR-335
- rno-miR-34a-5p
- rno-miR-351-3p
- rno-miR-93-5p
- rno-miR-9a-5p
